(±)-4-CMTB
Homo sapiens, Probes & Drugs

Targets (4):
- FFAR2 (free fatty acid receptor 2): cellular pActivity 6.1
- LMNA (lamin A/C): biochemical pActivity 4.95
- RORC (RAR related orphan receptor C): biochemical pActivity 4.78
- SKA: biochemical pActivity 4.69
